Organism: Homo sapiens
Source: Human Protein Atlas

Genes (85):
PLOD1, OGFOD3, JMJD6, P3H2, P4HA2, ETHE1, IDO1, ALOXE3, RSBN1L, TYW5, RIOX1, HGD, PHYHD1, RSBN1, ALKBH5, KDM3B, FTO, PLOD3, ASPHD1, ALKBH7, KDM4E, OGFOD2, EGLN2, KDM5C, KDM3A,
KDM4C, ALOX15B, P4HTM, KDM4A, TDO2, TMLHE, PTGS2, ASPHD2, KDM8, ASPH, ALKBH6, CDO1, BCO2, JMJD4, KDM6A, KDM2A, KDM5D, RIOX2, ALKBH1, ALKBH2, HIF1AN, KDM6B, UTY, HPDL, PHYH,
PTGS1, EGLN3, KDM5B, KDM4B, P4HA1, P4HA3, TET2, PHF2, ALOX12, ADI1, KDM7A, KDM2B, PIR, ALOX15, P3H1, HAAO, ALOX12B, HPD, ALKBH3, PLOD2, TET3, BBOX1, JMJD1C, ALOX5, EGLN1,
KDM4D, PHF8, ADO, KDM5A, P3H3, IDO2, BCO1, OGFOD1, ALKBH4, TET1

Gene class: Dioxygenase
